# positive regulation of proteasomal ubiquitin-dependent protein catabolic process

Organism: Xenopus laevis
Source: Gene Ontology annotations
Aspect: biological process
Evidence codes: ISS sequence or structural similarity

Any process that activates or increases the frequency, rate or extent of the breakdown of a protein or peptide by hydrolysis of its peptide bonds, initiated by the covalent attachment of ubiquitin, and mediated by the proteasome.

Genes annotated directly (1):
- klhl40.S (kelch like family member 40 S homeolog): acts upstream of or within, ISS

Identifier: GO:0032436
Synonyms: up regulation of proteasomal ubiquitin-dependent protein catabolic process; up-regulation of proteasomal ubiquitin-dependent protein catabolic process; upregulation of proteasomal ubiquitin-dependent protein catabolic process
Parent terms: is a regulation of proteasomal ubiquitin-dependent protein catabolic process; is a positive regulation of proteasomal protein catabolic process; is a positive regulation of ubiquitin-dependent protein catabolic process
Regulates: positively regulates proteasome-mediated ubiquitin-dependent protein catabolic process
